GO term: monocyte activation involved in immune response
Species: Bos taurus
Database: Gene Ontology annotations
Description: The change in morphology and behavior of a monocyte resulting from exposure to a cytokine, chemokine, cellular ligand, or soluble factor, leading to the initiation or perpetuation of an immune response.
Identifier: GO:0002280
Parent terms: is a myeloid cell activation involved in immune response; is a monocyte activation
Aspect: biological process
Evidence codes: IEA electronic annotation

Genes annotated directly (1):
- DYSF (dysferlin): involved in, IEA
